Disease: Hermansky-Pudlak syndrome 8
Species: Xenopus laevis
Database: Alliance of Genome Resources disease annotations
Description: A Hermansky-Pudlak syndrome that has material basis in homozygous mutation in the BLOC1S3 gene on chromosome 19q13.
Identifier: DOID:0060546
Synonyms: BLOC1S3-related condition; HPS8
Parent terms: is a Hermansky-Pudlak syndrome
Evidence codes: IEA electronic annotation

Associated genes (1):
- bloc1s3.L (biogenesis of lysosomal organelles complex-1, subunit 3 L homeolog): implicated via orthology, IEA based on BLOC1S3 (Hsa)
